Organism: Canis lupus familiaris
Source: Gene Ontology annotations
Aspect: biological process
Evidence codes: IBA biological aspect of ancestor; IEA electronic annotation; ISS sequence or structural similarity

Genes annotated directly (2):
- DSG1 (desmoglein 1): involved in, IEA; ISS
- ZBED2 (zinc finger BED-type containing 2): involved in, IBA; IEA

Genes annotated directly: involved in, IEA (11):
MACROH2A2 CYP27B1 DSP PRKCH PKP1 TRIM16 VDR COPS3 NUMA1 MED1 MACROH2A1

GO term: positive regulation of keratinocyte differentiation
Any process that activates or increases the frequency, rate or extent of keratinocyte differentiation.
Identifier: GO:0045618
Synonyms: up regulation of keratinocyte differentiation; up-regulation of keratinocyte differentiation; upregulation of keratinocyte differentiation
Parent terms: is a positive regulation of epidermal cell differentiation; is a regulation of keratinocyte differentiation; is a positive regulation of multicellular organismal process
Regulates: positively regulates keratinocyte differentiation
